Organism: Mus musculus
Source: UniBind robust binding sites (part 8 of 8)
Method: ChIP-seq peaks with a well-placed motif match, within 1000 bases of a transcription start site; from most of the collection's experiments

Genes with a site, most supported first, continued:
Gm11759, A930019D19Rik, ENSMUSG00000086509, Nkx2-2, 6430503K07Rik, Pax1dt, Pax1, 9030622O22Rik, Foxa2, ENSMUSG00000099304, Sstr4, Gm14119, Syndig1, Zfp1001, Gm14121, Vsx1, Snph, Tmem74b, Rspo4, Tcf15, Gm14164, Mcts2, ENSMUSG00000093306, Tpx2, Mylk2,
Foxs1, Ttll9, Tspyl3, Bpifa3, Gm14215, Procr, Eif6, Gm16098, Fer1l4, Norad, Nnat, Blcap, Platr27, Ctnnbl1, Vstm2l, Gm20412, 1700060C20Rik, D630003M21Rik, Bpi, Snhg11, Gm25129, Slc32a1, Gm14204, Gm14205, ENSMUSG00000093040,
ENSMUSG00000104628, Emilin3, Ptprt, 9430021M05Rik, Gm22936, L3mbtl1, Sgk2, Tox2, Kcnk15, Rims4, Matn4, ENSMUSG00000086179, Wfdc2, Tnnc2, Mmp9, Zfp334, Slc13a3, ENSMUSG00000085618, ENSMUSG00000088926, Gm14268, ENSMUSG00000083436, Gm14291, ENSMUSG00000087684, ENSMUSG00000092849, Gm25214,
ENSMUSG00000086970, Cyp24a1, Gm14271, Tfap2c, Ankrd60, Gm18917, ENSMUSG00000098535, Zfp972, Zfp931, Phactr3, Sycp2, Mtg2, Rbbp8nl, Ntsr1, Tcfl5, Bhlhe23, Gm14342, Chrna4, Kcnq2, Eef1a2, Srms, Helz2, Uckl1os, Prpf6, Sox18,
ENSMUSG00000094830, ENSMUSG00000103881, Zfhx4, 2700069I18Rik, Stmn2, ENSMUSG00000088229, C030034L19Rik, Gm17806, Gm6236, ENSMUSG00000104092, Chmp4c, Ralyl, ENSMUSG00000102215, Gm2474, Mir124a-2, Mir124-2hg, Cyp7b1, Trim55, Cp, Hltf, Gm38324, Gm42774, ENSMUSG00000074664, Ghsr, Gm38066,
ENSMUSG00000065361, ENSMUSG00000102505, Gm2979, Slc7a14, Kcnmb2, Gm37123, Gm37398, Ccdc39, ENSMUSG00000084530, Mir1897, Sox2, ENSMUSG00000098254, Qrfpr, Smim43, Adad1, Il21, Gm43822, Fgf2, ENSMUSG00000054779, ENSMUSG00000106441, Gm42752, Gm7815, Fat4, ENSMUSG00000086181, ENSMUSG00000105297,
Gm37533, Gm38128, Pcdh10, 2610316D01Rik, ENSMUSG00000102715, Gm37199, ENSMUSG00000077420, Gm5103, Mgarp, Gm10728, ENSMUSG00000104339, Gm38034, Gm10293, Gm30292, Gm20750, C130075A20Rik, Gm43804, Frem2, Trpc4, Sertm1, Ccna1, 4931419H13Rik, ENSMUSG00000105302, Mab21l1, Gm42842,
Gm8177, Tm4sf4, ENSMUSG00000106553, ENSMUSG00000105226, P2ry13, Gm37488, ENSMUSG00000102564, ENSMUSG00000104489, ENSMUSG00000103502, Gm34240, Gm16162, ENSMUSG00000103513, Ptx3, Veph1, Rsrc1, Gfm1, Rarres1, 4930402C01Rik, 1110032F04Rik, Gm17641, Slitrk3, Gm20754, Wdr49, Gm37193, Fnip2,
Gm42468, Gucy1b1, Gucy1a1, ENSMUSG00000087902, Rbm46, Lrat, Rbm46os, Gm10710, Gm26771, Gatb, ENSMUSG00000085527, Snord73b, Mab21l2, Gm37876, Fcrl5, Etv3l, Iqgap3, Rhbg, Slc25a44, Sema4a, Rab25, Ssr2, Rxfp4, 1500004A13Rik, She,
Gm16048, S100a13, S100a1, Gm23464, Pglyrp4, ENSMUSG00000082826, Sprr1a, Crct1, Lce1m, S100a11, Gm37001, ENSMUSG00000105708, Gm43401, Gm43773, Tuft1, ENSMUSG00000085250, Gm15265, Lysmd1, Scnm1, Mir8099-1, Tnfaip8l2, Gm128, Bnipl, Gm4349, Hormad1,
Ca14, Gm43375, Gm22027, Sv2a, Gm20633, ENSMUSG00000097041, Gm21960, Hjv, Ankrd34a, Rbm8a, 6330549D23Rik, Rpl21-ps11, Nudt17, 4930442L01Rik, ENSMUSG00000105245, Gm42819, Zfp697, ENSMUSG00000085121, 4930406D18Rik, ENSMUSG00000087759, Trim45, Ttf2, Gm42938, Casq2, Ngf,
Sycp1, Gm25009, Gm43066, Gm43065, Gm42696, Gm24223, ENSMUSG00000105355, ENSMUSG00000074344, Lamtor5, Slc16a4, Kcnc4, Slc6a17, Alx3, Gstm7, Sypl2, ENSMUSG00000105961, ENSMUSG00000083462, Gm12525, Psrc1, Gm12522, Henmt1, ENSMUSG00000051638, Col11a1, Olfm3, Vcam1,
Gm43109, ENSMUSG00000104607, Palmd, 4930455H04Rik, Gm23432, ENSMUSG00000084674, ENSMUSG00000106455, Gm42928, Gm42929, Slc44a3, A530020G20Rik, A730020M07Rik, Abca4, Gm43157, ENSMUSG00000106562, Ndst3, Gm43009, Gm43322, Gm42974, Gm28543, Pitx2, ENSMUSG00000092701, Egf, Col25a1, Dkk2,
Gm23196, ENSMUSG00000105595, ENSMUSG00000106130, Cxxc4, Bdh2, Slc9b2, Gm18330, ENSMUSG00000106439, ENSMUSG00000105325, Gm5105, Gm43691, Gm16559, Gm43724, Gbp2, Kyat3, Gm43616, Gm2505, ENSMUSG00000085773, Clca1, Col24a1, ENSMUSG00000105619, Lpar3, ENSMUSG00000106515, Adgrl4, Gipc2,
ENSMUSG00000097293, St6galnac5, ENSMUSG00000106024, 5730460C07Rik, Gm25757, Gm24395, Msh4, Cryz, Tyw3, Ptger3, Gm42611, Gm24125, Rps10-ps3, Penk, ENSMUSG00000085996, Fam110b, Ca8, Clvs1, Esrp1, Fsbp, Cdh17, ENSMUSG00000080663, Cibar1, Triqk, Gm11837,
Calb1, Prdm13, Bach2os, ENSMUSG00000094344, Btf3-ps8, ENSMUSG00000083887, Srsf12, Spaca1, Rars2, Orc3, ENSMUSG00000082709, Lingo2, Tmem215, Aqp7, Nol6, Gm26049, ENSMUSG00000087623, Ccl27a, Phf24, Fancg, Atp8b5, Cimip2b, Msmp, ENSMUSG00000085351, Spag8,
ENSMUSG00000088947, Gm829, ENSMUSG00000085876, Igfbpl1, Ccdc180, Foxe1, ENSMUSG00000087383, ENSMUSG00000087500, ENSMUSG00000098999, Zfp189, Mrpl50, Or13c25, 4930522O17Rik, Tal2, Gm23745, ENSMUSG00000081428, ENSMUSG00000082111, ENSMUSG00000087614, ENSMUSG00000085020, ENSMUSG00000073846, D630039A03Rik, Svep1, Musk, ENSMUSG00000086470, ENSMUSG00000083979,
Gm12529, Mup6, Mup5, Hdhd3, Gm11209, ENSMUSG00000085223, Zfp618, Col27a1, Tnfsf15, Gm11216, Pappa, Astn2, Brinp1, B230208B08Rik, Nfib, Gm11268, ENSMUSG00000086293, Frem1, ENSMUSG00000096801, Gm11414, Gm25899, Rps6, Hacd4, ENSMUSG00000073809, Gm13286,
ENSMUSG00000086074, Gm12610, Ift74, Junos, ENSMUSG00000085835, ENSMUSG00000085710, ENSMUSG00000076294, L1td1, ENSMUSG00000092763, Gm12702, Ror1, ENSMUSG00000086385, Ube2uos, Cachd1, Gm57839, Lepr, Gm12797, Insl5, Dab1, Fyb2, Gm12730, Tmem61, Gm53010, Cimap2, Ttc22,
Pars2, Ttc4, Fam151a, Cyb5rl, Mrpl37, Dmrtb1, Gm12899, Echdc2, Gpx7, Orc1, Prpf38a, Rab3b, Trabd2b, Gm12830, Foxe3, Cyp4x1, Cyp4x1os, Cyp4a29-ps1, Gm29434, Tspan1, Akr1a1, ENSMUSG00000086417, ENSMUSG00000094405, ENSMUSG00000096280, ENSMUSG00000087228,
ENSMUSG00000108127, Gm12857, 2610528J11Rik, Tmem125, Ebna1bp2, Cfap57, Gm12863, Gm12868, Gm12954, Gm8439, Kcnq4, Col9a2, Gm12890, Bmp8b, Nt5c1a, Gm55994, Rhbdl2, Maneal, Epha10, Cdca8, Airim, Rspo1, Gm32371, Eva1b, Col8a2,
5730409E04Rik, Tfap2e, Gm25604, Sfpq, Smim12, Gjb3, ENSMUSG00000087470, ENSMUSG00000087510, CK137956, Tmem54, Fndc5, ENSMUSG00000082468, Zbtb8b, Tssk3, Fam229a, Dcdc2b, Mecr, Tmem200b, Gm50475, Oprd1, ENSMUSG00000080597, Smpdl3b, Themis2, Mir7017, ENSMUSG00000083241,
Dhdds, ENSMUSG00000049410, Cnksr1, Fam110d, Extl1, 1700021N21Rik, Tmem50a, ENSMUSG00000086884, ENSMUSG00000085002, Ncmap, ENSMUSG00000081136, Gm37270, Il22ra1, Zfp46, Epha8, Gm23834, ENSMUSG00000101493, Cela3b, 1700013G24Rik, ENSMUSG00000085823, Mir7019, Cda, Fam43b, Pla2g5, Htr6,
ENSMUSG00000110296, Nbl1, Gm16287, ENSMUSG00000087943, ENSMUSG00000080708, Pax7, Gm13016, Padi6, 4930515B02Rik, Mfap2, Arhgef19, ENSMUSG00000085395, Gm13074, Clcnka, ENSMUSG00000086061, Hspb7, AI507597, Slc25a34, Agmat, ENSMUSG00000110067, Mir7021, Pdpn, Lrrc38, ENSMUSG00000028590, Smarca5-ps,
Gm13231, ENSMUSG00000082334, ENSMUSG00000094177, ENSMUSG00000094417, Gm13238, ENSMUSG00000082195, ENSMUSG00000073716, ENSMUSG00000093919, ENSMUSG00000082779, ENSMUSG00000082248, Nppb, ENSMUSG00000083473, Masp2, Dffa, ENSMUSG00000086949, Gm16188, Slc2a5, ENSMUSG00000087094, Gm16079, ENSMUSG00000085097, Gm37141, Tnfrsf25, Hes2, Rnf207, Gm833,
Gm13174, Ajap1, Gm13133, ENSMUSG00000084987, Prdm16, Mmel1, Plch2, Tmem52, Mmp23, Tmem278, C1qtnf12, Ttll10, Gm13648, Gm15772, ENSMUSG00000104950, Mterf1a, Gm43112, Fam237b, Steap1, Zfp804b, Gm23993, Gm15611, Speer1k, Speer1i, Speer1f,
Speer1m, Gm42676, Sema3e, Gm26918, ENSMUSG00000096936, Gm25761, Lrrc17, Slc26a5, Reln, Gm42951, Gm43058, ENSMUSG00000096832, ENSMUSG00000095205, Gbx1, Mir671, Wdr86, Crygn, Gm19088, Gm43141, Gm43972, Actr3b, ENSMUSG00000090671, Htr5a, Gm43611, Mnx1,
ENSMUSG00000093875, Cimip2c, Gm42765, Cgref1, ENSMUSG00000107265, Mir3473e, ENSMUSG00000107078, ENSMUSG00000106896, Gm42851, Gm43458, Hgfac, Adra2c, E130018O15Rik, Hmx1, ENSMUSG00000103608, Cpz, Htra3, Gm42507, ENSMUSG00000088707, Evc, Stk32b, Msx1, Tmem128, Otop1, Gm40293,
Nkx3-2, Bst1, Prom1, Clrn2, Med28, Fam184b, 9630001P10Rik, Slit2, Kcnip4, C130083M11Rik, Sod3, Zcchc4, ENSMUSG00000105054, ENSMUSG00000090642, Slc34a2, Sel1l3, ENSMUSG00000106808, Gm15820, Gm43779, Gm43705, Gm42481, Gm17977, Cbfa2t2-ps1, Gm43382, ENSMUSG00000104868,
ENSMUSG00000083435, ENSMUSG00000100911, ENSMUSG00000105251, Gm42565, Wdr19, Ugdh, Gm43004, Chrna9, 9130230L23Rik, ENSMUSG00000107125, Nsun7, ENSMUSG00000082420, Phox2b, Gm42737, Gabrg1, Gabra2, Gabra4, Commd8, Corin, Zar1, Slc10a4-ps, Slc10a4, Gm42734, Ociad2, Lrrc66,
Spata18, ENSMUSG00000106735, Lnx1, ENSMUSG00000085657, Gm6116, Gsx2, Pdgfra, Gm42802, Gm42800, Gm43102, Nmu, Exoc1, Spmap2l, Gm43594, Gm24524, Gm5717, Gm42794, Csn3, Jchain, Npffr2, ENSMUSG00000106863, Rassf6, Pf4, Ereg, Gm19610,
Areg, Btc, ENSMUSG00000096726, Art3, Cxcl10, ENSMUSG00000060183, Gm2673, Stbd1, Ccdc158, Anxa3, Gm42601, Gm42602, Gm33370, Gm33100, Bmp3, Prkg2, Gm38413, ENSMUSG00000085915, Nkx6-1, Gm42934, ENSMUSG00000106586, 1700016H13Rik, ENSMUSG00000095133, Mir5619, Gm43333,
Scpppq1, Dmp1, Zfp951, Gm43302, Gbp6, ENSMUSG00000085771, Gm26872, Gm43422, Brdt, Ephx4, Gm42902, 1700028K03Rik, Gm42518, Atp5me, ENSMUSG00000118523, Gtpbp6, Golga3, ENSMUSG00000086247, Gm32996, A630023P12Rik, Gm43677, 1700028D13Rik, Miat, ENSMUSG00000099010, Tpst2,
Ccdc121rt2, ENSMUSG00000105735, 1700095B10Rik, Grk3, Gm22740, ENSMUSG00000106191, Gm42161, Gm43353, Mir7229, ENSMUSG00000105031, Gm17122, Foxn4, Trpv4, Gm13832, ENSMUSG00000086849, Gm13842, Srrm4os, ENSMUSG00000041512, Gm43637, Nos1, Gm9754, Gm30657, Gm43782, ENSMUSG00000085708, Tbx3os1,
Tbx3, ENSMUSG00000086847, Gm5563, Tbx5, Rbm19, Lhx5, Lhx5as1, Cfap73, Oas3, Gm43069, Oas1e, Oas1h, Oas1a, Rph3a, Gm15546, ENSMUSG00000104872, Myl2, Ccdc63, P2rx7, Gm10064, Gm43411, Gm44574, Gm43409, Lrrc43, Mir7647,
Gm49027, Hcar1, Pitpnm2os1, Gtf2h3, Eif2b1, Tctn2, ENSMUSG00000104932, Tmem132b, Tmem132c, Glt1d1, Tmem132d, Gm42495, Gm42498, Septin14, Sumf2, Chchd2, Chchd2l2, Caln1, ENSMUSG00000104987, Gm43019, Gm28616, ENSMUSG00000088123, ENSMUSG00000076320, Gtf2ird1, Gm42882,
Eln, ENSMUSG00000107318, Cldn13, 9030607J07Rik, Abhd11os, Bud23, Dnajc30, Mir7034, Ywhag, Zp3, Upk3bl, ENSMUSG00000086220, Myl10, Col26a1, ENSMUSG00000106190, Muc3a, Gm43012, ENSMUSG00000106476, Mir6418, Tfr2, Sap25, Gm15498, Zkscan1, ENSMUSG00000084469, Foxl3,
Prkar1b, ENSMUSG00000106127, Gm42424, Psmg3, Gm26938, Gm42423, Elfn1, Gm16122, ENSMUSG00000087606, ENSMUSG00000087248, ENSMUSG00000105633, ENSMUSG00000105845, Papolb, Fbxl18, Gm43378, Zfp853, Gm43397, Grid2ip, ENSMUSG00000105150, Tmem130, Zkscan5, Gm25091, Gm23202, Plut, D5Ertd605e,
Flt1, Gm42788, Alox5ap, Medag, Gm15997, Gm21048, ENSMUSG00000106764, Samd9l, Calcr, Tfpi2, Gng11, Col1a2, Gm43921, ENSMUSG00000107828, Dync1i1, Gm44094, Dlx5, Tac1, Gm8428, Gm44129, Smim30, 1110019D14Rik, ENSMUSG00000098570, ENSMUSG00000098791, Wnt2,
Cftr, Ankrd7, Wnt16, Ptprz1, Aass, Cadps2, Lmod2, Grm8, Gm37940, Rbm28, Calu, Opn1sw, Kcp, ENSMUSG00000097137, Rncr4, ENSMUSG00000087846, Tmem209, Ssmem1, ENSMUSG00000086854, Cpa1, ENSMUSG00000099073, Gm44296, Klf14, Gm13853, ENSMUSG00000087356,
ENSMUSG00000081196, ENSMUSG00000081991, Stra8, Slc23a4, Ptn, Creb3l2, ENSMUSG00000107035, Gm7492, Svopl, Tmem213, Atp6v0a4, Klrg2, Gm25402, Ndufb2, Gm16272, Gm37878, Gm49885, Trbv10, Trbv12-1, Trbv12-2, Trbv17, Trbv20, Trbv23, ENSMUSG00000104254, Prss1l,
Prss1, Trpv6, Gstk1, Tmem139, Epha1, Gm4877, Tcaf2, Gm17472, Or2a51, Gm44731, Gm7783, Gm6352, Cntnap2, ENSMUSG00000093085, Gimap5, Gm7932, Gm44764, Aoc1l3, Stk31, Npy, Gsdme, Mir148a, Hoxa2, Hoxaas2, Gm15050,
ENSMUSG00000085696, 5730596B20Rik, Hoxa5, Hoxa6, Hoxa9, Hoxa10, Hoxa11, ENSMUSG00000086427, ENSMUSG00000098717, ENSMUSG00000098435, ENSMUSG00000099248, Evx1os, ENSMUSG00000081872, Creb5, Prr15, 9130019P16Rik, Wipf3, Fkbp14, Crhr2, Gm34358, Pde1c, ENSMUSG00000096371, Gprin3, Snca, Grid2,
ENSMUSG00000108242, Atoh1, ENSMUSG00000107968, ENSMUSG00000047905, Gm44052, Igkv1-135, Igkv1-133, ENSMUSG00000105005, Igkv1-122, Igkv1-117, Igkv4-92, Igkv4-80, Igkv12-47, Igkv7-33, Igkv6-20, Igkv8-18, Igkv8-16, Gm8872, Igkv3-12, Igkv3-7, Igkv3-5, Igkv3-4, Igkv3-3, Igkv3-2, Foxi3,
Gm44111, ENSMUSG00000108371, Usp39, Ggcx, Sh2d6, ENSMUSG00000108194, Mrpl19, Sema4f, M1ap, Loxl3, Dqx1, Lbx2, 1700003E16Rik, Wdr54, Slc4a5, Gm7424, ENSMUSG00000099263, ENSMUSG00000098591, Ankrd53, 1700124L16Rik, Gm33024, Gm44012, Gm5878, Emx1, Noto,
Smyd5, Gm44023, Gm43588, Gm7542, Gm44090, ENSMUSG00000093162, Prokr1, Efcc1, Gm44210, Gm43904, Gm43999, Gm26811, Vmn1r54, Chst13, Gm44278, Gm44002, Fbln2, Trh, ENSMUSG00000097462, Gm5723, Tafa4, Gpr27, Prok2, Gm26748, Gm44044,
Gm23234, Gm44108, Gxylt2, Cntn4, Gm15631, ENSMUSG00000098674, Gm16433, Grm7, Gm20387, Cav3, Oxtr, Srgap3, Gm44081, Cpne9, Camk1, Ttll3, Il17rc, Prrt3, Gm43912, Ghrl, Gm44167, Slc6a11, ENSMUSG00000107411, Gm44331, Gm44079,
Tmem40, Efcab12, Gm22882, Gm6227, Gm29509, Ret, Ankrd26, ENSMUSG00000080719, Rad52, ENSMUSG00000097831, B4galnt3, Ccdc77, Gm4651, Mical3, Gm44014, Slc6a13, A2m, Gdf3, Nanog, Slc2a3, C3ar1, Vmn2r23, Gm21023, Gm29008, Mir200c,
Gm15884, Gm20531, Eno2, Cd4, Mir3098, Mir8113, Scnn1a, Plekhg6, Ntf3, Kcna1, Dyrk4, Gm17808, ENSMUSG00000106755, Gm42738, Klrb1c, Gm16186, Tmem52b, Magohb, Gm44958, ENSMUSG00000107694, Gm17089, Bcl2l14, Hebp1, Grin2b, Gm26653,
Ube2q2l, ENSMUSG00000107734, Rerg, Dera, Mgst1, Lmo3, Pde3a, Slco1a6, ENSMUSG00000088239, Ldhb, Kcnj8, Gm7457, Gm31108, Sox5os2, Gm26666, Gm15687, Bmal2, Far2, ENSMUSG00000086777, ENSMUSG00000063171, ENSMUSG00000108148, Gm44022, Gm10203, ENSMUSG00000081126, Gm21814,
Mir290a, ENSMUSG00000107620, Mir935, Cacng6, 3300002P13Rik, ENSMUSG00000107985, Gm44921, Gm44920, Tmc4, Rps9, Ncr1, Eps8l1, Gm15494, Dnaaf3, Tmem86b, Brsk1, Tmem150b, Cox6b2, Il11, Rpl28, Shisa7, Isoc2b, Isoc2a, ENSMUSG00000092953, ENSMUSG00000109495,
ENSMUSG00000109080, Zfp582, Smim17, Zim1, Peg3, ENSMUSG00000098657, Zik1, Vmn1r77, Vmn1r78, Rps5, Gm29638, Nlrp5-ps, Ehd2, ENSMUSG00000109984, Zfp541, Slc8a2, Gm45409, ENSMUSG00000065893, Npas1, Gm44589, Gng8, ENSMUSG00000108671, Psg16, Gm44565, Mill2,
Pglyrp1, Mir3100, Gpr4, ENSMUSG00000089636, Ppm1n, Ppp1r13l, Exoc3l2, Gm45167, Trappc6a, Bloc1s3, Ppp1r37, Clptm1, Gm45114, Cblc, Gm44658, Gm19345, Rpl7a-ps8, Gm36694, Gm44943, Zfp111, Zfp93, Zfp61, Tescl, ENSMUSG00000088354, ENSMUSG00000108360,
Plaur, Ethe1, Zfp575, Dmrtc2, Lypd4, Erfl, Mir7048, Tmem145, Cnfn, Cyp2s1, Gm46015, Gm44924, ENSMUSG00000087371, ENSMUSG00000108592, ENSMUSG00000109143, Zfp59, Zfp974, Zfp850, Lrfn1, Acp7, Gm10648, Gm44699, ENSMUSG00000109017, Ryr1, Rasgrp4,
Catsperg1, 2200002D01Rik, Mir1964, Zfp790, Zfp940, Gm26554, Zfp420, Zfp27, Mir7668, Gm26810, Gm44600, Aplp1, Nphs1os, Arhgap33os, U2af1l4, Gm49396, Dmkn, Krtdap, ENSMUSG00000100029, Fxyd5, Fxyd1, ENSMUSG00000104113, Gm12766, ENSMUSG00000086631, Gm12781,
Gm44836, Slc7a10, Ankrd27, Rgs9bp, ENSMUSG00000108711, Gm28078, Gm44806, Zfp976, ENSMUSG00000092238, Gm2381, ENSMUSG00000092191, Iglon5, Zfp819, Klk13, Klk8, 2310002F09Rik, Gm44779, Klk1, Syt3, Cpt1c, Nosip, Prrg2, Rcn3, Gm45669, Snord35a,
Snord34, Gm23585, Hrc, Lhb, Ftl1, ENSMUSG00000110350, Dhdh, Fut1, Gm45437, Fut2b, Ca11, Sack1e, Gm45442, Gm18706, Gm45487, Gm45486, Abcc8, Otog, Gm45311, Tph1, LOC102637012, Dbx1, Slc6a5, Nell1, Ano5,
Cyfip1, Nipa2, ENSMUSG00000087178, Nipa1, Gabrg3, Gm9962, Gabra5, ENSMUSG00000077356, Gm44936, Gm44937, Gm6226, Gm38393, Snrpn, Snurf, Magel2, Mkrn3, Otud7a, 4930554H23Rik, Trpm1, Gm18988, Gm45080, Gm10974, ENSMUSG00000087834, Gm44753, ENSMUSG00000109039,
Gm39027, Gm44888, Gm44946, Nr2f2, Gm29295, Gm44688, Gm44758, Gm44645, ENSMUSG00000069196, Acan, Gm26633, Hapln3, Mfge8, Gm44639, Rlbp1, Gm45168, Rhcg, LOC118567517, Anpep, Arpin, Gm44951, Gm45203, Gm44851, Gm45718, Platr32,
ENSMUSG00000109401, Gm45014, Bnc1, ENSMUSG00000052779, Gm32850, Sh3gl3, Gm45089, Gm39043, Ctxnd1, Folh1, Grm5, Gm44861, Ccdc83, Ccdc89, Gm45159, Tenm4, Gm22226, Omp, Gucy2d, Gm18943, Gm26705, Serpinh1, Tpbgl, Slco2b1, Or2at4,
Neu3, Kcne3, Gm44571, Gm44953, P2ry6, Phox2a, ENSMUSG00000073985, Il18bp, Trim21, Trim6, Trim34a, Gm45471, Trim30a, Or52n4, Cckbr, Dnhd1, Tpp1, ENSMUSG00000086414, Rbmxl2, Cyb5r2, Or5p4, Gm45375, Ric3, Trim66, BC051019,
Scube2, Gm23100, ENSMUSG00000109808, Dkk3, ENSMUSG00000085049, 4930543E12Rik, Psma1, Calca, Calcb, Gm45017, Gm45020, ENSMUSG00000030664, Sox6, 4732496C06Rik, Gm25683, Gm45236, Gpr139, Abca14, Gm9165, E130201H02Rik, Vwa3a, Gm44661, Gm15774, Hs3st2, ENSMUSG00000108351,
Scnn1b, Gm44985, Cacng3, Lcmt1, Hs3st4, Gm27040, Gm30717, 1700123J17Rik, Nfatc2ip, Gm45141, Apobr, Nupr1, Sult1a1, ENSMUSG00000108382, Tbx6, Doc2a, Gm23445, Gm21984, Gm44939, Qprt, Gm25735, Zfp747, Zfp764, Gm44759, Gm44760,
Ctf2, Stx1b, Zfp646, Prss8, ENSMUSG00000108531, Tgfb1i1, ENSMUSG00000084964, Gm44674, ENSMUSG00000108481, Gm45719, Gm44647, Hmx3, Gpr26, Gm44892, Oat, Nkx1-2, ENSMUSG00000097595, ENSMUSG00000110026, Mmp21, ENSMUSG00000108478, D7Ertd443e, Insyn2a, Foxi2, ENSMUSG00000109598, ENSMUSG00000109898,
ENSMUSG00000110078, C030029H02Rik, Tcerg1l, Jakmip3, Dpysl4, Nkx6-2, Cfap46, Msx3, Scart1, Or13a19, Or13a21, Syce1, Ifitm1, Pkp3, Sigirr, Sct, Drd4, Cend1, Krtap5-26, Gm4553, ENSMUSG00000066101, Nctc1, Mir675, ENSMUSG00000099143, Igf2,
Igf2os, Gm6471, Gm38321, ENSMUSG00000098859, ENSMUSG00000099151, Cdkn1c, Slc67a1, ENSMUSG00000076944, Gm44999, Shank2, ENSMUSG00000085745, ENSMUSG00000073778, Ano1, Fgf3, Fgf4, Fgf15, Ccnd1, Tpcn2, Rps23rg1, Retn, Lrrc8e, ENSMUSG00000098978, ENSMUSG00000108941, Gm45075, Gm44516,
Nalf1, ENSMUSG00000105098, ENSMUSG00000095279, Tnfsf13b, ENSMUSG00000109432, 4833411C07Rik, Irs2, ENSMUSG00000085573, Col4a1, Col4a2, ENSMUSG00000084783, ENSMUSG00000110245, Gm7600, ENSMUSG00000093319, Gm18991, Gm33175, Gm45560, Mir9768, F7, Mir1968, ENSMUSG00000107531, Tmem255b, Gas6, 1700029H14Rik, Cfap97d2,
Gm7669, Dlgap2, Cln8, BB014433, Myom2, Gm45271, Gm45408, ENSMUSG00000110356, ENSMUSG00000083218, ENSMUSG00000098476, ENSMUSG00000095766, Defb1, Defb10, Defb11, Gm36879, Tpte, Dkk4, Plat, Mir486, Mir3107, Zmat4, ENSMUSG00000053979, Gm45164, Adam5, Gm16933,
Gm45343, ENSMUSG00000110351, 2310008N11Rik, Gm45267, Adrb3, Unc5d, Dusp26, LOC139432820, Smim18, Gm26978, Gm45349, ENSMUSG00000081316, Sgcz, B430010I23Rik, ENSMUSG00000085672, 2810404M03Rik, Zfp42, Mtnr1a, Cyp4v3, Fam149a, Ccdc110, Helt, Gm45253, Gm45479, Gm31786,
ENSMUSG00000110246, 1190028D05Rik, Asb5, Spata4, ENSMUSG00000089708, Wdr17, Hpgd, Hand2, Hand2os1, ENSMUSG00000109697, Hdnr, Gm16178, Ddx60, Gm45418, Gm24580, Apela, Gm45886, Tktl2, Npy5r, ENSMUSG00000087266, Gm22018, Gm10033, Gm25661, ENSMUSG00000111594, Cope,
Ddx49, ENSMUSG00000109523, Crlf1, Il12rb1, ENSMUSG00000101854, Gm35256, Ushbp1, Ccdc194, Mvb12a, B3gnt3, ENSMUSG00000110569, ENSMUSG00000110685, ENSMUSG00000084610, Gm18924, Gm45735, ENSMUSG00000088460, Mir7068, F2rl3, Gm45406, Gm45714, Ednra, 1700092C02Rik, Pou4f2, 1700011L22Rik, Frem3,
Ucp1, Gm18001, Mir1668, Palm3, Mir181c, Mir181d, Ier2, Trmt1, ENSMUSG00000003812, Rtbdn, Wdr83, Wdr83os, Man2b1, Cks1brt, ENSMUSG00000084895, ENSMUSG00000090043, ENSMUSG00000098534, Gm27168, Gm2716, Gm45496, Mir8110, Gm45666, Gm45290, ENSMUSG00000110216, Gm45332,
Gm45335, Mmp2, Lpcat2, Slc6a2, ENSMUSG00000110534, ENSMUSG00000093005, ENSMUSG00000110524, Mir138-2, Psme3ip1, Rspry1, Adgrg5, Adgrg3, Gm45758, Gm31036, Cngb1, Spmip8, Gm45854, Cdh8, A330008L17Rik, Gm45391, Bean1, Cmtm3, ENSMUSG00000099465, ENSMUSG00000064494, Matcap1,
ENSMUSG00000110611, Plekhg4, Nrn1l, Psmb10, Gm10629, Cdh3, ENSMUSG00000102271, ENSMUSG00000095727, Calb2, Gm22193, Gm26132, ENSMUSG00000118613, Ctrb1, Chst5, Adamts18, Nudt7, Vat1l, ENSMUSG00000110592, Pkd1l2, Gm20694, Rps13-ps4, Wfdc1, Atp2c2, Gins2, ENSMUSG00000097773,
ENSMUSG00000088416, Gm18709, Foxc2, Foxl1, Gm27030, ENSMUSG00000064642, Jph3, Zc3h18, Il17c, Gm45893, Cpne7, Drc4, 4732419C18Rik, Gm45866, Acta1, Gm29773, Gm45856, Pcnx2, A730098A19Rik, Map3k21, Kcnk1, Slc35f3, Rbm34, Nrp1, Mir1903,
Gm10719, Gm10717, 4930433N12Rik, Gm31138, Msantd4, Casp1, Pdgfd, Ddi1, Mmp8, ENSMUSG00000111212, Gm47326, ENSMUSG00000111330, 1700012B09Rik, Vstm5, ENSMUSG00000077614, Mir7650, ENSMUSG00000111508, Deup1, Zfp426, Gm46142, Rdh8, Gm23008, Icam4, Zglp1, ENSMUSG00000097439,
Ap1m2, Dnm2, Elavl3, ENSMUSG00000111446, Cnn1, ENSMUSG00000111856, Zfp872, Gm48652, Gm17545, ENSMUSG00000098940, Dpy19l2, Tbx20, ENSMUSG00000111275, Glb1l2, Gm48796, Jam3, Igsf9b, Gm15606, Adamts15, ENSMUSG00000097701, Gm7244, Tmem45b, Kcnj5, Gm27240, Kirrel3,
ENSMUSG00000086984, Fez1, Gm48717, Robo4, Esam, Nrgn, Or8b1, Vwa5a, Or10n1, Or8g4, Or8g54, Or10g7, Bsx, Jhy, Crtam, Gm48611, Gm48710, Gm35835, Gm48814, 4930546K05Rik, ENSMUSG00000093745, Pou2f3, D630033O11Rik, ENSMUSG00000111283, Rnf26,
Gm26737, Gm49380, Abcg4, ENSMUSG00000060380, Gm47231, Gm47232, Gm24166, Tmprss13, Dscaml1, Bace1, Gm48529, 4930448E22Rik, ENSMUSG00000111236, Gm47198, Nxpe4, ENSMUSG00000080401, Drd2, Gm47543, Gm39336, 2310030G06Rik, Mir34b, Mir34c, 2010007H06Rik, Pou2af3, Gm47957,
Ddx10, 4930550C14Rik, Tnfaip8l3, Gldn, Acsbg1, Crabp1, Chrna5, Chrna3, Gm47887, Isl2, Gm17226, Cspg4, ENSMUSG00000074284, Commd4, Cplx3, Gm16130, Stra6, Islr2, 1600029O15Rik, Mir6385, Stoml1, Hcn4, 9230112J17Rik, Gm17853, Larp6,
Gm5122, 4933433G08Rik, B930092H01Rik, ENSMUSG00000074256, Anp32a, Itga11, Gm10653, Gm6257, Gm2553, Lctl, ENSMUSG00000093239, Gm24289, Cilp, Clpx, Kbtbd13, Ca12, ENSMUSG00000059237, Gm22145, Gm47110, C2cd4b, C2cd4a, 4930502A04Rik, Ccnb2, Aqp9, Gm32511,
Gm37660, Gm37663, ENSMUSG00000104432, ENSMUSG00000098412, Gm37581, Mns1, Gm27231, Gm36948, Gm37710, Unc13c, Wdr72, Onecut1, ENSMUSG00000109032, Bmp5, Sack1b, Gm27156, 5730403I07Rik, ENSMUSG00000093211, Gsta4, Dppa5a, Ooep, Ddx43, ENSMUSG00000090724, ENSMUSG00000087052, Cgas,
Cd109, ENSMUSG00000091147, Impg1, Gm48387, ENSMUSG00000097241, Gm28552, ENSMUSG00000111820, ENSMUSG00000056031, Ripply2, Mrap2, ENSMUSG00000103710, Gm37374, Gm28231, Nt5e, ENSMUSG00000094179, ENSMUSG00000094263, Zfp949, Bcl2a1b, Gm29094, Minar1, Ankrd34c, Rasgrf1, Gm28703, ENSMUSG00000102406, Zic4,
Gm37477, Plscr2, Gm15493, Gm5370, Paqr9, ENSMUSG00000065346, Gm38375, Gm37195, ENSMUSG00000101615, ENSMUSG00000102097, ENSMUSG00000085541, ENSMUSG00000101376, Nmnat3, Mrps22, Prr23a1, Prr23a2, ENSMUSG00000103857, Esyt3, Sox14, ENSMUSG00000099631, ENSMUSG00000111258, Slc35g2, Gm37962, Gm37260, Ky,
Gm7364, Gm47416, Slco2a1, ENSMUSG00000089497, Gm29154, Cpne4, Col6a5, ENSMUSG00000086296, Wdr82, Hemk1, Gm17118, Hyal1, Gm38150, Sema3b, 4930447F24Rik, Nicn1, Cimip7, Gm49209, Gm24259, Tmem89, Pfkfb4, Gm38004, Trex1, Gm7628, Fbxw21,
Mir7089, Nradd, Prss44, Prss50, Gm43814, Dclk3, Gm43236, Stac, Gm36367, AU023762, Gm47950, Susd5, Trim71, Gadl1, ENSMUSG00000084608, Gm16295, Vill, Acaa1b, Entpd3, ENSMUSG00000111533, Gm34425, Gm17157, Cck, Vipr1, Lyzl4,
Ccdc13, Gm47126, 9530059O14Rik, Mir138-1, Gm47135, Topaz1, ENSMUSG00000097322, Zfp660, Cdcp1, Slc6a20a, Gm17200, ENSMUSG00000091661, Dgkk, Wdr45, Gm45208, Praf2, Kcnd1, Eras, Rpl22-ps1, Suv39h1, Gm6787, Ebp, Porcn, Ftsj1, B630019K06Rik,
Srpx, ENSMUSG00000083439, Gm14635, Efhc2, Fundc1, Gm14636, Rp2, Zfp182, Gm24535, Il13ra1, Zcchc12, Slc25a43, Gm14541, Sowahd, Ndufa1, Rnf113a1, ENSMUSG00000080942, Lamp2, Gm14565, Gria3, ENSMUSG00000104879, Dcaf12l1, Smarca1, Xpnpep2, Sash3,
Utp14a, Aifm1, Rbmx2, Arhgap36, Igsf1, ENSMUSG00000083399, Mbnl3, Hs6st2, Gpc3, Phf6, Mir351, Mir503hg, Plac1, Rtl8b, ENSMUSG00000081119, ENSMUSG00000086711, Zfp449, Smim10l2a, Gm2155, Ints6l, Rbmx, Zic3, Fgf13, Mcf2, Hapstr2,
Sox3, Gm14705, Fate1, Cnga2, Gabre, Gabra3, Gabrq, Cetn2, Nsdhl, Zfp185, Haus7, Dusp9, Plxnb3, Pdzd4, L1cam, Avpr2, Lage3, Mpp1, ENSMUSG00000082244, Dxz4, Pls3, Gm14717, Mageb16, Gm14733, Tsga8,
Dmd, Gk, Il1rapl1, Gm14780, Maged1, Spin4, Gm14807, Las1l, Msn, Mir223hg, Ar, Ophn1, Efnb1, Gm24061, Taf1, Ogt, Cxcr3, Nhsl2, Rtl5, Pin4, Ercc6l, ENSMUSG00000084142, Hdac8, Fam236d, Chic1,
Tsix, Gm14860, ENSMUSG00000099126, Slc16a2, Rlim, Nexmif, 5530601H04Rik, Pbdc1, Magee1, Taf9b, Cysltr1, ENSMUSG00000082174, ENSMUSG00000083432, Lpar4, Itm2a, ENSMUSG00000081748, Pou3f4, Zfp711, Chm, Klhl4, Pabpc5, Gm23768, Armcx6, Mir7093, Tceal8,
Tceal5, BC065397, Rab9b, Fam199x, ENSMUSG00000081938, Esx1, Gm15040, Nrk, Pwwp3b, Gm8061, ENSMUSG00000084645, Tbc1d8b, Ripply1, Dnaaf6, Nup62cl, ENSMUSG00000086441, Frmpd3, ENSMUSG00000082031, Prps1, Mid2, Psmd10, Atg4a, Col4a5, ENSMUSG00000086426, Kcne5,
Chrdl1, Amot, Gm15062, Vcf2, Tro, Maged2, Fgd1, Gm15138, Hsd17b10, Shroom2, Foxr2, Prdx4, ENSMUSG00000081222, Cnksr2, Map7d2, Adgrg2, Scml2, Gm15202, ENSMUSG00000080394, Gm23786, Bmx, Piga, Glra2, Rab9, ENSMUSG00000085880,
Frmpd4

Transcription factor: Tcf3 (transcription factor 3)
